rno-miR-331-5p
Rattus norvegicus, miRDB v6.0

Method: targets predicted by MirTarget, scored from 50 to 100; a score above 80 is most likely real

Predicted targets, score 80 to 90 (26):
Arpc1b, Camta1, Cdk4, Celsr2, Col13a1, Cp, Eif4b, Enpp4, Il16, Itfg2, Lap3, Lmbrd1, Mecom, Mul1, Pcgf3, Pdzd7, Pllp, Podxl, Sema3e, Slc27a6, Slc31a2, Tdp1, Tfb2m, Ube2d1, Zbtb4,
Zfp598

Predicted targets, score 90 to 100 (11):
Noc3l, Tab1, Sptan1, Grhl2, Mapk10, Zfp322a, Inhba, Dnm1l, Wdr26, Adgrl2, Thrb
